Organism: Escherichia coli K-12
Source: Gene Ontology annotations
Aspect: molecular function
Evidence codes: IEA electronic annotation

Genes annotated directly (1):
- cysK: enables, IEA

GO term: S-carboxymethylcysteine synthase activity
Catalysis of the reaction: 3-chloro-L-alanine + thioglycolate = S-carboxymethyl-L-cysteine + chloride + H+.
Identifier: GO:0050272
Parent terms: is a carbon-halide lyase activity
